Organism: Sus scrofa
Source: Gene Ontology annotations
Aspect: molecular function
Evidence codes: IEA electronic annotation

Genes annotated directly (1):
- KHK: enables, IEA

GO term: ketohexokinase activity
Catalysis of the reaction: ATP + D-fructose = ADP + D-fructose 1-phosphate.
Identifier: GO:0004454
Parent terms: is a phosphotransferase activity, alcohol group as acceptor; is a carbohydrate kinase activity
